negative regulation of macromolecule biosynthetic process
Homo sapiens, Harmonizome dataset GO Biological Process Annotations 2015

Any process that decreases the rate, frequency or extent of the chemical reactions and pathways resulting in the formation of a macromolecule, any molecule of high relative molecular mass, the structure of which essentially comprises the multiple repetition of units derived, actually or conceptually, from molecules of low relative molecular mass. (Gene Ontology, GO_0010558)

Link: http://amigo.geneontology.org/amigo/term/GO:0010558
Set type: biological process

Genes (1141):
TSG101, NR1D2, FMR1, FOXG1, WNT11, MAEL, ENC1, ID2, FASLG, WNT5A, TCF25, HDAC1, NANOS3, KANK2, INPP5K, FOXL2, HIC1, NOTCH2, PRDM5, NODAL, CIRBP, ATP8B1, PER2, CTNNBIP1, HDAC2,
DLL4, NCOR2, MAF1, ZNF382, NR2E1, ELK3, FOXP3, HESX1, GLI2, CTBP1, HDAC9, WWC3, ZNF157, TBL1Y, PSEN1, CCL3, BACH1, GATA2, ZNF202, RBM4, E2F8, STRN3, TFAP2A, ZNF431, TAF3,
RARG, EP300, RSF1, NFE2L3, PAX2, BCL11A, ANKRD1, AHRR, PAX5, TBX15, FHL2, BLM, HBE1, SFPQ, FOXC2, NR1H3, ATR, POU2F3, TBL1X, ARHGAP35, HEY1, SKOR1, HSF4, CAV1, NDUFA13,
APBB1, FLCN, SCAI, ZNF148, BPTF, SMARCA4, TCP10L, RPS27A, CD38, GPS2, KDM2B, THAP7, ZKSCAN3, HAND1, CBFA2T2, DR1, FOXS1, RFX3, POU3F3, GAS6, CREM, CEBPA, MTA2, CPEB2, SOX3,
SRP9, HES3, JAK3, UBC, ZNF217, HIVEP1, EN1, AEBP1, MPHOSPH8, SNW1, HDGFL1, NPAT, SIRT1, RBPJ, DACT1, RNF2, USP3, SUPT4H1, BRMS1L, ZRANB3, SIRT2, MSX2, HSBP1, TSHZ3, OLIG2,
BMAL1, JUNB, NF2, OSR2, PKIG, CBX8, YBX3, SMARCA5, VDR, ATF7IP, PAIP2B, SIX3, ZNF263, CHEK2, ZC3H8, PHF12, ZNF496, EIF4A3, TNRC6C, LMCD1, XRCC6, CBY1, CIPC, SOX9, KDM5C,
ERN2, PTCH1, C1QBP, HHATL, TP63, BMP2, UIMC1, SIGIRR, ZNF12, PARP1, GRB7, SELENOS, SFTPD, ZBTB38, CERS1, L3MBTL1, CRYM, PSPC1, RBBP8, MITF, KAT5, SUFU, CHEK1, NR2C1, DNAJC17,
HOXA2, HIC2, BACH2, CHD8, DEDD2, KDM5B, GLI3, RIOX1, KHDRBS1, ZBED6, WWC1, SIRT5, EHMT1, RLIM, IREB2, BRMS1, SMO, EID2, PATZ1, PLCB1, ZFPM2, ANKRD2, MUC1, RBM15B, SMC1A,
PPARG, POT1, CAPRIN1, ACVRL1, UXT, JAZF1, PHF14, ATF3, PASK, LMO1, AJUBA, ZNF488, GFI1B, IFITM3, NKX6-2, HMGB2, DDX5, MYC, KCTD1, VHL, ZSCAN10, POU2F1, OVOL1, CITED1, SMYD2,
TNFSF4, EFNA1, MLXIPL, NRIP2, IL4, BANK1, TXNIP, LEP, STAT6, ID1, NR1D1, SOX5, ZBTB4, UBE2D3, DLX1, EIF2AK3, FABP4, S100A11, TDP2, NEDD4, AGO1, XPO1, SRC, ZMYND15, ZFPM1,
N4BP2L2, LIG3, HMGA1, IFNG, RRP8, DOT1L, ZMYND8, CIART, GHSR, CC2D1B, HCRT, GHRL, FOXP2, GATAD2A, MLIP, RB1, FOXO1, MEF2C, FOXH1, ESR2, BCL6, NR2E3, HDAC10, HNF1B, TRIM33,
HES5, MAP2K5, KLF11, SMC3, TBX22, RARA, TBL1XR1, TAF1C, TFEC, GLIS3, CITED2, MED25, NFKB2, DAXX, EZH1, RARB, ZNF703, PDE2A, ANKRD33, EZH2, SETDB2, VPS72, MAP3K10, SHOX2, AP2A1,
NFXL1, ASB1, IGBP1, NR2F1, TAL1, TAF1B, TONSL, SOX14, SMAD2, PPARA, TFAP4, GREM1, PRAMEF15, FOXK1, ITM2B, LIMD1, SIX5, ZNF274, HOXC6, CENPF, HES1, SOX15, RBFOX2, CASP8AP2, LRRFIP1,
TERF1, SCRT2, PBXIP1, TSC22D3, BAHD1, NKRF, MTA3, CTR9, SAP18, TRIM8, TSC22D4, HOXB3, GLIS2, SAP130, LOXL3, DMRT1, OVOL2, EIF2B4, CDK9, GDF2, WWP2, PFDN5, FOXA1, RNF168, FNIP2,
PURA, ANG, PA2G4, SNAI2, RUNX2, UBP1, HIPK2, NKX3-1, SIX4, NONO, SALL1, HMG20A, PRDM13, LDB1, PLK3, FERD3L, HR, HDAC4, EIF4EBP3, ZNF536, DNMT3L, RING1, CEBPB, GMNN, AEBP2,
DAPK3, ERF, TRIM13, YY1, ZFP36, E4F1, RECQL5, VEGFA, RPL13A, HCFC1, PF4, NELFCD, NR2F6, SMURF2, PPM1A, ZBTB42, YWHAQ, NFIA, HDAC7, TLE4, CIRSR, TRIB3, S100A1, ZEB1, PAWR,
HNRNPA2B1, EDN1, CELF4, BRCA1, NR1I3, TAF1A, IGFBP5, SIAH2, RUNX3, TWIST2, ZNF174, HELLS, PRMT6, IL10, MALSU1, NANOS1, HMX1, ZFP57, NRG1, GRB10, PRMT5, HOXD9, WNT10B, PAF1, SKIL,
EIF2AK4, MXD3, TBXT, FNIP1, TNF, TARDBP, SUPT5H, NFIL3, BMP7, PIAS1, FOXN3, MXI1, URI1, TRIM71, ADIPOQ, C1D, MED1, ARID5A, KAT6B, ZNF85, NEUROG3, MRE11, SOX6, PIF1, ZNF345,
BEND6, SATB1, KDM4A, SMARCE1, TBP, NKX2-1, NACC1, YBX2, NR0B1, DAB2IP, EREG, NR2F2, ARX, ASCL2, AXIN1, FBXW7, MTERF3, TNRC18, SMAD3, NR1H2, HIRA, FOSB, NFATC2, TCEAL1, ZBTB14,
NELFA, AURKB, CBX2, LPIN1, AKIRIN2, ITGAV, GCFC2, HSPA8, BCL7A, ITGB3, CTBP2, XCL1, ZGPAT, IRF2, RASD1, USP2, POU4F2, DKK3, PDGFB, ZNF136, MACROH2A2, ZFHX3, NKX3-2, PHB2, ZP3,
GZF1, ATXN1, CBX5, CDKN1C, NR1H4, BHLHE40, TGIF1, RBM15, AR, YAP1, FZD8, SAP30, HCFC2, TRIM28, IRF8, ENPP7, SUV39H2, OTUD7B, CELA1, RNF139, TXN, HIF1AN, CRY1, ACER2, FEZF1,
EIF4A2, BMPR2, ZNF281, MBD3, DNMT3B, BHLHE22, CBX1, MARCHF8, RTF1, CAPRIN2, HNRNPAB, SAMD4A, PIAS4, FOXJ1, DNAJB5, NPAS1, SEMA4D, HOXB4, ARID5B, HOXD8, TERF2, PGGT1B, CD276, SOX17, CDX2,
CPEB3, LHX9, HDGF, PSMC3, CREG1, BCLAF1, PCGF2, GJA1, NACC2, MAD2L2, MT3, BARX2, LOXL2, PRDX5, KMT5A, PRICKLE1, FOXP4, PTPRK, WT1, BTRC, UBE2D1, CDYL, FOXF1, GFPT1, FOXM1,
PAX6, STAT3, CREBZF, SMAD4, CNOT2, ZNF268, MSC, DNAJA3, MDFIC, DUSP26, USP47, TRIM24, NR1I2, TIMELESS, NLRP12, HDAC6, ZNHIT1, SUMO1, PAX3, ZNF24, CDX4, BMP4, FGFR3, FGFR2, SORBS3,
HELT, POU4F1, PRAMEF22, HDAC5, FBXW11, GIGYF2, SETDB1, ZNF350, TCERG1, TRAF7, DDX20, GFI1, CBFA2T3, CALCA, SOX10, TSPYL2, FOXA2, DNAJC2, HEXIM1, TWIST1, LEF1, TRIM11, STRAP, CALR, EGR1,
IKZF1, RITA1, PPP1R13L, TPR, CIC, LEFTY1, ATRX, ASXL1, YEATS2, WNT4, RREB1, TRIB2, COPS2, CELF1, ESRRA, PLK1, SOX11, AHR, ASCL1, PAX4, ZNF8, MEIS2, TBX3, MBD1, TBX2,
DMBX1, NFKB1, HOPX, ZNF93, BHLHE41, MYPOP, MAGED1, ATN1, CDK5, CGGBP1, SUDS3, EOMES, XRCC5, ZNF224, PER1, TCEAL7, PRAMEF2, NOC2L, CDK5R1, ZNF189, PSMD10, IRF2BPL, ZBTB20, GSTP1, FEZF2,
UBR2, NRIP1, EDNRB, MXD1, RBBP7, ESX1, PML, MECP2, GTPBP4, LAG3, GCLC, BASP1, HDAC3, MNT, ZNF423, LIMS1, MEF2A, PINX1, KAT6A, MBD2, SMAD7, CLTC, ASXL2, POU1F1, CDKN2A,
NKX2-5, SOX2, RIPPLY1, ZNF675, TBX20, CHCHD3, ACD, FXR1, TFAP2C, PPID, ZMYND11, MEN1, PCGF6, DAP, TRIM32, PPM1F, PAIP2, FEV, ABCA7, SOX18, BCL3, RCOR2, TNP1, IRF7, TRIM29,
LCOR, BRD7, ELANE, ZNF282, TRIM37, ETS2, SPEN, DMAP1, DEPDC1, DNMT3A, EIF2AK1, PROP1, MEPCE, RAD17, BIRC5, E2F1, ZFP90, TSC1, TP53, EPC1, TP73, MYF6, FXR2, ZHX2, HEXIM2,
MID2, CDKN1B, NELFB, STAG2, MZF1, ZNF366, DAB2, TIPIN, TNRC6A, JARID2, MAPK15, ARID1A, NFX1, PROX1, ZNF219, WTIP, ALX1, TMEM59, MLX, RCOR1, VAX1, SNX6, FOXD3, HMGA2, ZNF540,
IRF3, ZNF593, FLNA, MYBBP1A, SSX1, MOSPD1, TRIM27, SNCA, NSD1, CD36, SRSF2, ZNF91, HES7, EIF4E2, ZNF746, HMBOX1, STAT1, TRIM14, SNAI1, EPRS1, REL, AGO2, FZD1, CCL5, RXRA,
HOMEZ, BTG2, RYBP, ZNF254, EIF2B3, COMMD7, PEX2, SALL4, CUX2, KLF4, TRPS1, ENPP1, IGF2BP3, TCF3, DKK1, SUV39H1, SHH, JUND, ZBTB7A, RELB, TINF2, TLE2, ZHX1, HSF1, SYNCRIP,
BCOR, PLRG1, HDAC8, DNMT1, AATF, HOXC8, LRP8, FCN3, ID4, NIF3L1, SUZ12, LANCL2, NFIX, SIM2, HEY2, NCOR1, HINFP, SIRT4, EIF3E, DEAF1, GATA3, NELFE, ELF3, UBE2I, WDTC1,
OGA, ZBTB1, VLDLR, TRIM31, PID1, EED, SIN3B, HES2, ENO1, PRDM8, IFNL1, TTF1, EIF2AK2, HOXA7, PRDM1, NFIC, FOXO3, SCX, DUSP1, PDX1, TFCP2L1, ZGLP1, BATF3, IGF2BP2, KLF5,
SCGB1A1, NOTCH1, SFMBT1, SALL2, MTDH, TFAP2B, IL6, ATF5, CTNNB1, INHBB, APEX1, NR0B2, PRDM6, MDFI, WAPL, ATXN1L, TAF7, PRAMEF1, TLE1, SET, OSR1, RACK1, CBX6, BAZ2A, UBA52,
TOB1, ETV7, GABPA, RNF128, IKZF4, IGF2BP1, BCL6B, SMARCA2, ID3, SIN3A, SFRP2, CNOT1, TBX18, TRIM62, KLF12, MYOCD, PRG3, OLIG3, PDS5A, BACE2, JDP2, UHRF1, FOXD1, NAB1, REST,
NIPBL, ZBTB18, TCF7L2, TCF21, RNF8, NCOA2, EIF4EBP2, MTA1, NANOG, TAF1D, AGO4, KDM1A, NSD3, PRAMEF17, NRARP, AGO3, RFC1, ZNF205, LILRB1, CUX1, SOX7, NANOS2, PURB, INHA, GSC,
SAMD11, E2F6, PRAMEF6, DDX3X, CLOCK, YWHAB, SREBF1, DAPK1, RUNX1T1, SBNO2, MDM2, RFX5, PPARD, KLF10, SREBF2, EHMT2, MECOM, SLA2, INSM1, HAT1, CIITA, JUN, ZBTB33, TCF7L1, CREB1,
DDIT3, CAPN3, PKIA, ZNF425, RAMP3, ING4, PATL2, NFATC4, USP9X, DICER1, ZBTB32, EAPP, TIA1, TBPL2, ZBTB16, CPEB1, SIX1, GATA1, PER3, TBX6, ARID4A, DCAF1, ZIC2, SMYD1, ILF3,
EIF4EBP1, DACH1, HEYL, CDAN1, INHBA, SCMH1, DRD3, SATB2, EIF2B5, ETV3, FST, VAX2, FGFR1, E2F7, PEX14, IFI16, TDG, HBEGF, THRA, CDC73, WWP1, FGF9, ZNF253, PTH, YAF2,
RIOX2, PHB1, NOG, SPI1, ZEB2, GSK3B, PRDM16, DRAP1, NSD2, ZHX3, NEUROD2, MESP1, NKAP, RBL1, MYB, SKOR2, PRG4, LGR4, CDC6, IFI27, SP100, DLX2, EID1, CRY2, IRF1,
GAPDH, LHX1, PRAMEF16, THRB, EIF2B1, GSK3A, SOX8, FOXE1, FOXF2, RPS6KA5, H1-5, CBX3, WWC2, NOSTRIN, RELA, HHEX, PRMT2, MXD4, MACROH2A1, ELK4, SF1, RIPPLY3, CTCF, BTAF1, SKI,
TRIM22, HUS1, HBZ, RPS14, MDM4, KAT8, DEDD, MSX1, YBX1, SP3, TRIM21, SCRT1, TAF9B, PAX9, CREBBP, FOXP1, TAGLN3, NEDD4L, NAB2, GATA6, WWTR1, CC2D1A, TLE5, NCK1, TFDP2,
ZNF639, KCNIP3, KMT2D, DDX54, YLPM1, MAF, IFNA2, PRRX1, MAGEA1, MKX, PSMC5, SPDEF, ORC2, CBX4, CCDC85B, CBX7, TNFRSF4, UBB, DLX4, ISL1, SIRT7, MTF2, TGFB3, ETV6, SFRP1,
TRAF6, ZNF256, PAXBP1, BRCA2, HMGB1, PPARGC1B, CCND1, GLIS1, NR6A1, CHMP1A, DUSP22, PRAME, NKX6-1, SMARCC2, PDCD4, TGFB1
